# autosomal dominant intellectual developmental disorder 22

Organism: Rattus norvegicus
Source: Rat Genome Database disease ontology annotations
Evidence codes: ISO sequence orthology

An autosomal dominant intellectual developmental disorder that has material basis in an autosomal dominant mutation of the ZBTB18 gene on chromosome 1q44.

Genes annotated directly (1):
- Zbtb18 (zinc finger and BTB domain containing 18): ISO from OMIM; ISO from ClinVar PMID:24193349

Identifier: DOID:0070052
Synonyms: autosomal dominant mental retardation 22; autosomal dominant non-syndromic intellectual disability 22; intellectual disability, autosomal dominant 22; MRD22
Parent terms: is a autosomal dominant intellectual developmental disorder; is a chromosomal deletion syndrome; is a Multiple Abnormalities
